EFHC1 (Homo sapiens): relations recorded in curated interaction databases

EFHC1 interacts with AKT1 (BioGRID) [PMID 34941261]; BRAP (IntAct/BioGRID) [PMID 25820252, 28514442, 33961781]; CACNA1E (BioGRID/HPRD) [PMID 15258581]; CALCOCO2 (IntAct/BioGRID) [PMID 32296183]; CCDC150 (IntAct/BioGRID) [PMID 27173435]; CFAP161 (IntAct/BioGRID) [PMID 32296183]; CHCHD3 (IntAct/BioGRID) [PMID 32296183]; CIMIP1 (IntAct/BioGRID) [PMID 32296183]; COA7 (IntAct/BioGRID) [PMID 27173435]; DISC1 (IntAct) [PMID 31413325]; DOK7 (IntAct/BioGRID) [PMID 25814554]; E2F4 (BIND) [PMID 11799066]; EFHC2 (IntAct/BioGRID) [PMID 25910212, 32296183]; EIF4ENIF1 (IntAct/BioGRID) [PMID 25416956, 25910212]; FMR1 (IntAct/BioGRID) [PMID 32296183]; GADD45B (IntAct/BioGRID) [PMID 32296183]; GAS2L2 (IntAct/BioGRID) [PMID 32296183]; GOLGA2 (IntAct/BioGRID) [PMID 25910212]; HAUS1 (IntAct/BioGRID) [PMID 28514442, 33961781]; HAUS4 (IntAct/BioGRID) [PMID 28514442, 33961781]; HOMER3 (IntAct/BioGRID) [PMID 25910212]; IHO1 (IntAct/BioGRID) [PMID 25910212]; IKZF3 (IntAct/BioGRID) [PMID 25416956, 25910212, 31515488, 32296183]; IMP3 (IntAct/BioGRID) [PMID 32296183]; ITGB3BP (IntAct/BioGRID) [PMID 32296183].
EFHC1 interacts with KCNJ5-AS1 (IntAct/BioGRID) [PMID 32296183]; KCTD4 (IntAct/BioGRID) [PMID 25910212, 32296183]; KLF11 (IntAct) [PMID 32814053]; KRT15 (IntAct/BioGRID) [PMID 25910212]; KRT18 (IntAct/BioGRID) [PMID 32296183]; KRT75 (IntAct/BioGRID) [PMID 32296183]; LMO2 (IntAct/BioGRID) [PMID 32296183]; LRRC61 (IntAct/BioGRID) [PMID 32296183]; MAMDC2 (IntAct/BioGRID) [PMID 32296183]; MBD3L1 (IntAct/BioGRID) [PMID 32296183]; METTL27 (IntAct/BioGRID) [PMID 32296183]; MIIP (IntAct/BioGRID) [PMID 32296183]; MRNIP (IntAct/BioGRID) [PMID 32296183]; MTFR1L (IntAct/BioGRID) [PMID 32296183]; NQO2 (IntAct/BioGRID) [PMID 32296183]; NRIP3 (IntAct/BioGRID) [PMID 32296183]; NUP54 (IntAct/BioGRID) [PMID 32296183]; OIP5 (IntAct/BioGRID) [PMID 32296183]; PAX6 (IntAct/BioGRID) [PMID 32296183]; PBX1 (IntAct/BioGRID) [PMID 32296183]; PBX2 (IntAct/BioGRID) [PMID 32296183]; PMF1 (IntAct/BioGRID) [PMID 32296183]; PRR5L (IntAct/BioGRID) [PMID 32296183]; RCN1 (IntAct/BioGRID) [PMID 32296183]; REL (IntAct/BioGRID) [PMID 25416956, 25910212, 31515488, 32296183].
EFHC1 interacts with RIMBP3 (IntAct/BioGRID) [PMID 25910212]; RNF125 (BioGRID) [PMID 32296183]; SAPCD1 (IntAct/BioGRID) [PMID 32296183]; SELENOV (IntAct/BioGRID) [PMID 32296183]; SH3GLB2 (IntAct/BioGRID) [PMID 25910212]; SLAIN1 (IntAct/BioGRID) [PMID 32296183]; SNAI1 (IntAct/BioGRID) [PMID 32296183]; SORBS3 (IntAct/BioGRID) [PMID 32296183]; SPATA2 (IntAct/BioGRID) [PMID 32296183]; SRM (IntAct/BioGRID) [PMID 27173435]; SYNGAP1 (IntAct/BioGRID) [PMID 32296183]; TCF4 (IntAct/BioGRID) [PMID 25416956, 25910212, 31515488, 32296183]; TEKT1 (IntAct/BioGRID) [PMID 32296183]; TEX11 (IntAct/BioGRID/HPRD) [PMID 16189514, 25910212, 32296183]; TIMM44 (IntAct/BioGRID) [PMID 30021884]; TLE5 (IntAct/BioGRID) [PMID 32296183]; TP53BP2 (BioGRID) [PMID 32296183]; TRAF2 (IntAct/BioGRID) [PMID 25910212, 32296183]; TRIP6 (IntAct/BioGRID) [PMID 25910212]; TRMT2A (BioGRID) [PMID 33961781]; TRPM2 (BioGRID) [PMID 22226147]; TSGA10IP (IntAct/BioGRID) [PMID 32296183]; TTC23L (IntAct/BioGRID) [PMID 32296183]; UBAP2 (IntAct/BioGRID) [PMID 32296183]; UHMK1 (IntAct/BioGRID) [PMID 32707033].
EFHC1 interacts with VBP1 (IntAct/BioGRID) [PMID 32296183]; WASF1 (IntAct/BioGRID) [PMID 32296183]; WHRN (IntAct/BioGRID) [PMID 32296183]; YJU2B (IntAct/BioGRID) [PMID 32296183]; ZBED1 (IntAct/BioGRID) [PMID 25910212, 32296183].